Base excision repair
Saccharomyces cerevisiae, YeastEnrichr library KEGG 2019

Set type: genes taking part in a curated pathway

Genes (18):
APN1, APN2, CDC9, DLS1, DPB2, DPB3, DPB4, MAG1, NTG1, NTG2, OGG1, POL2, POL3, POL30, POL31, POL32, RAD27, UNG1
